# Lip hyperpigmentation

Organism: Homo sapiens
Source: Human Phenotype Ontology gene annotations

Genes with this phenotype in their diseases (2):
- ABCD1 (ATP binding cassette subfamily D member 1): Adrenomyeloneuropathy (ORPHA:139399, frequent)
- PRKAR1A (protein kinase cAMP-dependent type I regulatory subunit alpha): Carney complex, type 1 (OMIM:160980, 1/1)

Identifier: HP:0100816
Synonyms: Darkening of skin of the lips; Hyperpigmentation of lip vermillion; Increased pigmentation on the lips
Parent terms: is a Irregular hyperpigmentation; is a Abnormal lip pigmentation
